Compound: Isopimpinellin
Species: Homo sapiens
Database: DSigDB
Evidence: ChEMBL activity

Targets (1):
- CYP3A4 (cytochrome P450 family 3 subfamily A member 4): Potency 1995.3 nM
